# Central memory T cell, Skin

Organism: Homo sapiens
Source: CellMarker 2.0
Tissue: Skin
Condition: normal

Marker genes (4):
- SELL (selectin L): experiment (PMID 33717163)
- CCR7 (C-C motif chemokine receptor 7): experiment (PMID 33717163)
- CD45RO: experiment (PMID 35427179)
- CD69 (CD69 molecule): experiment (PMID 35427179)

Cell Ontology: CL:0000813
Papers: Spontaneously Resolved Atopic Dermatitis Shows Melanocyte and Immune Cell Activation Distinct From Healthy Control Skin. Frontiers in immunology 2021 (PMID 33717163) | Classification of human chronic inflammatory skin disease based on single-cell immune profiling. Science immunology 2022 (PMID 35427179)
